# extrinsic apoptotic signaling pathway

Organism: Sus scrofa
Source: Gene Ontology annotations
Aspect: biological process
Evidence codes: IBA biological aspect of ancestor; IEA electronic annotation; ISS sequence or structural similarity

The series of molecular signals in which a signal is conveyed from the cell surface to trigger the apoptotic death of a cell. The pathway starts with either a ligand binding to a cell surface receptor, or a ligand being withdrawn from a cell surface receptor (e.g. in the case of signaling by dependence receptors), and ends when the execution phase of apoptosis is triggered.

Genes annotated directly (8):
- TGFB2 (transforming growth factor beta 2): involved in, ISS
- TNFRSF1B (TNF receptor superfamily member 1B): involved in, IBA
- TRADD (TNFRSF1A associated via death domain): involved in, IBA; IEA
- TGFB1 (transforming growth factor beta 1): involved in, ISS; IEA
- TNFSF12 (TNF superfamily member 12): involved in, IBA
- BAD (BCL2 associated agonist of cell death): involved in, IBA; IEA
- G0S2 (G0/G1 switch 2): involved in, IBA; IEA
- MLLT11 (MLLT11 transcription factor 7 cofactor): involved in, ISS; IEA

Genes annotated directly: involved in, IEA (18):
- ACVR1B (activin A receptor type 1B)
- BAG3 (BAG cochaperone 3)
- BAX (BCL2 associated X, apoptosis regulator)
- CD70 (CD70 molecule)
- FADD (Fas associated via death domain)
- FAS (Fas cell surface death receptor)
- FASLG (Fas ligand)
- GSK3A (glycogen synthase kinase 3 alpha)
- HIPK1 (homeodomain interacting protein kinase 1)
- IFNG (interferon gamma)
- IL12A (interleukin 12A)
- INHBA (inhibin subunit beta A)
- NGFR (nerve growth factor receptor)
- P2RX7 (purinergic receptor P2X 7)
- RIPK1 (receptor interacting serine/threonine kinase 1)
- RNF41 (ring finger protein 41)
- SMAD4 (SMAD family member 4)
- TNF (tumor necrosis factor)

Further genes annotated to more specific terms (23):
DDX3X, BCL2L2, ITGAV, POU2F2, ERBB3, IL18, NFKBIZ, BOK, ZDHHC3, BCL2L10, CASP8AP2, DAXX, DELE1, NGF, FGFR3, LOC100737977, KDSR, DDX47, BLOC1S2, BCL2L1, LOC100624226, CASP8, DAB2IP

Identifier: GO:0097191
Synonyms: extrinsic apoptotic pathway; extrinsic apoptotic signalling pathway
Parent terms: is a cell surface receptor signaling pathway; is a apoptotic signaling pathway
Child terms with annotated genes: extrinsic apoptotic signaling pathway via death domain receptors (18); extrinsic apoptotic signaling pathway in absence of ligand (9); fibroblast growth factor receptor apoptotic signaling pathway (1); B cell receptor apoptotic signaling pathway (2)
